GO term: ceramide-1-phosphate phosphatase activity
Species: Bos taurus
Database: Gene Ontology annotations
Description: Catalysis of the reaction: ceramide-1-phosphate + H2O = ceramide+ phosphate.
Identifier: GO:0106235
Parent terms: is a lipid phosphatase activity
Aspect: molecular function
Evidence codes: IEA electronic annotation; ISS sequence or structural similarity

Genes annotated directly (3):
- PLPP1 (phospholipid phosphatase 1): enables, IEA
- PLPP2 (phospholipid phosphatase 2): enables, ISS; IEA
- PLPP3 (phospholipid phosphatase 3): enables, ISS; IEA
